Organism: Danio rerio
Source: Gene Ontology annotations
Aspect: biological process
Evidence codes: IBA biological aspect of ancestor; IEA electronic annotation; IMP mutant phenotype; ISS sequence or structural similarity

Genes annotated directly (6):
- atl1 (atlastin GTPase 1): involved in, IBA
- jagn1a (jagunal vesicle mediated transporter 1a): involved in, IEA; IBA
- jagn1b (jagunal vesicle mediated transporter 1b): involved in, IEA; IBA
- sec16a: involved in, IEA
- spast (spastin): acts upstream of or within, IMP PMID:32315314
- sptssb (serine palmitoyltransferase, small subunit B): acts upstream of or within, ISS | involved in, IBA

Further genes annotated to more specific terms (34):
- bag6l (BCL2 associated athanogene 6, like)
- camlg (calcium modulating ligand)
- ccdc47 (coiled-coil domain containing 47)
- emc10 (ER membrane protein complex subunit 10)
- emc2 (ER membrane protein complex subunit 2)
- emc3 (ER membrane protein complex subunit 3)
- emc4 (ER membrane protein complex subunit 4)
- emc6 (ER membrane protein complex subunit 6)
- emc7b (ER membrane protein complex subunit 7b)
- get1 (guided entry of tail-anchored proteins factor 1)
- get3 (guided entry of tail-anchored proteins factor 3, ATPase)
- get4 (guided entry of tail-anchored proteins factor 4)
- lnpka (lunapark, ER junction formation factor a)
- lnpkb (lunapark, ER junction formation factor b)
- mmgt1 (membrane magnesium transporter 1)
- ncln (nicalin)
- nomo (nodal modulator)
- reep1 (receptor accessory protein 1)
- reep2 (receptor accessory protein 2)
- reep3b (receptor accessory protein 3b)
- reep5 (receptor accessory protein 5)
- rtn1b (reticulon 1b)
- rtn2a (reticulon 2a)
- rtn3 (reticulon 3)
- shtn1 (shootin 1)
- steep1 (STING1 ER exit protein 1)
- tmco1 (transmembrane and coiled-coil domains 1)
- tmem147 (transmembrane protein 147)
- tmem170a (transmembrane protein 170A)
- tram1 (translocation associated membrane protein 1)
- ubl4a (ubiquitin like 4A)
- vcpip1 (valosin containing protein (p97)/p47 complex interacting protein 1)
- zfyve27 (zinc finger, FYVE domain containing 27)
- zgc:158270 (zgc:158270)

GO term: endoplasmic reticulum organization
A process that is carried out at the cellular level which results in the assembly, arrangement of constituent parts, or disassembly of the endoplasmic reticulum.
Identifier: GO:0007029
Synonyms: endoplasmic reticulum organisation; ER organisation
Parent terms: is a organelle organization; part of endomembrane system organization
Child terms with annotated genes: endoplasmic reticulum membrane fusion (1); protein insertion into ER membrane (19); endoplasmic reticulum polarization (1); endoplasmic reticulum tubular network organization (11); endoplasmic reticulum membrane organization (7)
